single-strand selective uracil DNA N-glycosylase activity
Mus musculus, Gene Ontology annotations

Catalysis of the cleavage of the N-C1' glycosidic bond between the damaged DNA base and the deoxyribose sugar, releasing a free base and leaving an apyrimidinic (AP) site. Enzymes with this activity recognize and remove uracil bases present in single-stranded DNA.

Identifier: GO:0017065
Synonyms: single-strand selective monofunctional uracil-DNA glycosylase activity
Parent terms: is a uracil DNA N-glycosylase activity
Aspect: molecular function
Evidence codes: IBA biological aspect of ancestor; IEA electronic annotation; ISO sequence orthology; ISS sequence or structural similarity

Genes annotated directly (1):
- Smug1 (single-strand selective monofunctional uracil DNA glycosylase): enables, IEA; IBA; ISO; ISS PMID:12718543
